Cell type: Amplifying cells, Small intestine
Species: Mus musculus
Database: singleCellBase
Subtypes: Transit amplifying cells; Cycling transit amplifying cells 1; Cycling transit amplifying cells 2
Papers: Non-equivalence of Wnt and R-spondin ligands during Lgr5+ intestinal stem cell self-renewal | Human Intestinal Organoids Maintain Self-Renewal Capacity and Cellular Diversity in Niche-Inspired Culture Condition
Tissue: Small intestine

Markers, PMID 28467820 (3):
Fgfbp1 Gjb3 Lgr5

Markers, PMID 30526881 (2):
Hells, Pcna

Markers, PMID 30526881 (2):
- Mki67 (antigen identified by monoclonal antibody Ki 67)
- Top2a (topoisomerase (DNA) II alpha)
